Compounds and their targets, Probes & Drugs
Organism: Homo sapiens

PD057957: INPP5D (inhibitor)
SHIP2-IN-1: INPPL1 (biochemical pActivity 5.7)
AS1949490: INPPL1 (inhibitor; biochemical pActivity 6.21)
chromic chloride: INSR (activator)
INSULIN DETEMIR: INSR (agonist; drug target)
PD181549: INSR (biochemical pActivity 5.29); IGF1R (biochemical pActivity 5.35)
PD084016: INSR (biochemical pActivity 6.34); ALK (biochemical pActivity 8.54)
PD129465: INSR (biochemical pActivity 6.8); ITK (biochemical pActivity 8.44; cellular pActivity 8.4)
CEP37440: INSR (biochemical pActivity 7.09); ALK (biochemical pActivity 8.24; cellular pActivity 7.3); PTK2 (biochemical pActivity 9.0)
PD231948: INSR (biochemical pActivity 8.22)
PD084308: INSR (cellular pActivity 5.78); ALK (cellular pActivity 7.2)
PD154734: INSR (cellular pActivity 5.92); IGF1R (cellular pActivity 5.92)
PD081253: INSR (cellular pActivity 6.05); ALK (cellular pActivity 7.05)
PD085082: INSR (cellular pActivity 6.11); ALK (cellular pActivity 7.32)
PD085260: INSR (cellular pActivity 6.27); ALK (cellular pActivity 7.39)
PD081025: INSR (cellular pActivity 6.4); ALK (cellular pActivity 7.53)
PD080931: INSR (cellular pActivity 6.44); ALK (cellular pActivity 7.78)
PD083137: INSR (cellular pActivity 6.46); ALK (cellular pActivity 7.49)
PD081693: INSR (cellular pActivity 6.47); ALK (cellular pActivity 7.6)
PMID24900237C15: INSR (inhibitor; biochemical pActivity 6.22); ULK3 (inhibitor); ALK (inhibitor; biochemical pActivity 7.85; cellular pActivity 7.0)
HIV Integrase Inhibitor: INT (inhibitor; drug target)
LI-2242: IP6K1 (biochemical pActivity 7.51)
SC-919: IP6K1 (biochemical pActivity 8.6)
IP6K-IN-1: IP6K3 (biochemical pActivity 5.57); IP6K1 (biochemical pActivity 6.05)
PD081809: IRAK1 (biochemical pActivity 4.02); IRAK4 (biochemical pActivity 8.4)
PD141865: IRAK1 (biochemical pActivity 5.16); IRAK4 (biochemical pActivity 7.68; cellular pActivity 7.68)
IRAK4-IN-20: IRAK1 (biochemical pActivity 5.44); IRAK4 (inhibitor; biochemical pActivity 8.52; cellular pActivity 6.89)
IRAK4 modulator-2: IRAK1 (biochemical pActivity 6.01); IRAK4 (biochemical pActivity 8.3)
AS 2444697: IRAK1 (biochemical pActivity 6.1); IRAK4 (biochemical pActivity 7.69)
PD218749: IRAK1 (biochemical pActivity 6.26); IRAK4 (biochemical pActivity 6.26)
PD218855: IRAK1 (biochemical pActivity 6.26); IRAK4 (biochemical pActivity 6.26)
PD174987: IRAK1 (biochemical pActivity 7.21); GSK3A (biochemical pActivity 8.13); CDK9 (biochemical pActivity 8.89)
PD173216: IRAK1 (biochemical pActivity 7.22; cellular pActivity 7.8); IRAK4 (biochemical pActivity 6.58); VHL (biochemical pActivity 5.85)
PD173228: IRAK1 (cellular pActivity 7.68)
PD173220: IRAK1 (cellular pActivity 7.8)
PD173224: IRAK1 (cellular pActivity 7.89)
PD173226: IRAK1 (cellular pActivity 7.89)
PD173222: IRAK1 (cellular pActivity 8.05)
nacresertib: IRAK1 (inhibitor; biochemical pActivity 5.39); IRAK4 (inhibitor; biochemical pActivity 8.22)
WO2012007375C7: IRAK1 (inhibitor; biochemical pActivity 6.01); IRAK4 (inhibitor; biochemical pActivity 8.1); SYK (biochemical pActivity 6.39)
